GOBP_IMMUNE_RESPONSE_REGULATING_CELL_SURFACE_RECEPTOR_SIGNALING_PATHWAY
Mus musculus, MSigDB 2026.2.Mm, GO biological process

immune response-regulating cell surface receptor signaling pathway

Exact source: GO:0002768

Members (369):
Skint11, Eif2b1, Plekha1, Clec2h, Lilra5, Ifng, Nfkbiz, Clec4d, Cd300a, Fcrl5, Phpt1, Ptpn6, Syk, Plcl2, Peli1, F2rl1, Icosl, Mef2c, Fcgr2b, Fcna, Clec4n, Pde4d, Sh2d1b1, Cd226, Nod2,
Nectin2, Klri1, Ms4a1, Tnip2, Clec2i, Blk, Akt1, Acod1, Btla, Myo1g, Wnk1, Fgl1, C3, Itpripl1, Gpld1, Rap1a, Tec, Blvra, Bcar1, Rapgef1, Pvrig, Pawr, Gcsam, Blnk, Naglu,
Lag3, Cmklr1, Mog, Irak2, Oas1c, Grb2, Kir3dl1, Eif2b5, Lair1, Klrc3, Khdrbs1, Fcgr3, Tril, Myd88, Fpr-rs4, Foxp3, Letmd1, Eif2b3, Cd160, Btnl12, Cd36, Cd40, Pten, Tlr5, Tax1bp1,
Ptprc, Cd38, Cd3d, Tlr1, Tnfrsf21, Laptm5, C5ar2, C3ar1, Tespa1, Tmem126a, Ptpn2, Mbl2, Tnip3, Lipa, Eif2b4, Fer, Lat, Bag6, Nr4a3, Shb, Wdfy1, Pja2, Map3k7, Ly96, Rab13,
Skint8, Ptpn22, Rps3, Appl1, Dennd1b, Btk, Rnf31, Braf, Cacnb4, Cd47, Gps2, Pira2, Lpxn, Oas1f, Dab2ip, Cd72, Btnl1, Skint2, Nfkb1, Rnf115, Klrd1, Klhl6, Btnl6, Pdcd1, Fosl2,
Hmgb1, Rftn1, Ptpn11, Tbk1, Klrk1, Ubash3a, Clec2f, Cr2, Trem2, Skint7, Cd5, Dgkz, Ncr1, Sos1, Ywhae, Stk11, Skint1, Itgam, Rgcc, Cd28, Cmtm3, Cr1l, Lax1, Rela, Plscr1,
Bcl2, Kcnn4, Vtcn1, Lat2, Btnl10, Skap1, Csk, Zc3h12a, Irak4, Siva1, Clec2d, Skint10, Cd79b, Arf6, Trim32, Prkcb, Rc3h1, C5ar1, Zfp683, Lcp2, Gusb, Cd14, Nmi, Ticam2, Gpr33,
Ltf, Tirap, Ninj1, Fyn, S100a14, Prkce, Fpr-rs7, Cyld, Gp6, Fpr3, Oas1h, Oas1e, Prkd2, Themis, Tlr2, Bpifb1, Cd3e, Pik3r1, Lilrb4b, Fpr-rs3, Fpr1, Gata3, Btn1a1, Cbl, Pira12,
Dusp22, Fcer1g, Znrf1, Txk, Plcg1, Prnp, Fpr-rs6, Fcer2a, Ecsit, Cd2ap, Lilrb4a, Skint5, Skint6, Nos2, Appl2, Vav3, Mfhas1, Cd22, Kit, Slc39a10, Lck, Bcl10, Rabgef1, Cd19, Taok3,
Nfam1, Irf3, Psen2, Fyb2, Psen1, Pirb, Cd53, Lbp, Traf3, Cblb, Vav1, Ripk2, Tnfaip3, Sppl3, Ezr, Cd8a, Eif2b2, Cd276, Ube2n, Nr1d1, Rc3h2, Cd4, Themis2, Cyba, Cd81,
Cd3g, Oscar, Lime1, Clec12b, Elf1, Ap3b1, Clec4e, Tlr4, Ifi35, Rab7b, Malt1, Lrrfip2, Masp1, Klre1, Skint9, Prkch, Btn2a2, Plscr2, Cyrib, Ticam1, Fpr2, Sh2d1a, Lilra6, Cd80, Plcg2,
Zap70, Cd274, Ctla4, Sh2b2, Btnl2, Fcnb, Lgals3, Pde4b, Usp12, Ighe, Dusp3, Scimp, Bax, Ccr7, Cd79a, Slc39a6, Pik3ap1, Nck1, Gdi1, Btnl9, Btnl4, Oas1d, Klri2, Shc1, Hras,
Trat1, Fcgr1, Klrc1, Cacnb3, Cd247, Thy1, Itk, Nfatc2, Skint3, Bmx, Rab29, Pram1, Ermap, Usp46, Usp9x, Nr1h3, Masp2, Pdcd1lg2, Vav2, Clec2g, Card11, Klrc2, Siglech, C1qtnf4, Pira13,
Tyrobp, Carmil2, Mapk1, Clec7a, Ubr2, Abl1, Bcl2a1d, Arpp21, Skint4, Nckap1l, Oas1a, Stap1, Traf6, Fyb1, Ptprj, Fcmr, Nfkbid, Sqstm1, Fcho1, Foxp1, Fcer1a, Chuk, Themis3, Ceacam1, Tlr6,
Cd86, Ada, Crkl, Nras, Rbck1, Ighm, Nfkbia, Clec2e, Cav1, Rab11fip2, Fcgr4, Pigr, Ikbkg, Irak1, Lyn, Sla2, Btrc, Stoml2, Ffar2
